# regulation of system process

Organism: Gallus gallus
Source: Gene Ontology annotations
Aspect: biological process
Evidence codes: IEA electronic annotation

Any process that modulates the frequency, rate or extent of a system process, a multicellular organismal process carried out by any of the organs or tissues in an organ system.

Genes annotated directly (1):
- DMD (dystrophin): involved in, IEA

Further genes annotated to more specific terms (211):
A0A8V0YDX3, A0A8V0YNK0, A0A8V0YXB0, A0A8V0Z6Z5, A0A8V0Z7J9, A0A8V0ZHG0, A0A8V0ZHM1, A0A8V0ZUU8, A0A8V1A1B4, ABCG5, ABCG8, ACPP, ADGRD1, ADIPOQ, ADORA1, ADRA1B, ADRA1D, ADRA2C, ADRB1, ADRB3, AGT, AGTR1, AGTR2, AKAP6, AKAP9,
ANK2, APP, AQP1, ATP1A2, ATP1B1, ATP2A1, ATP2A2, ATP2B4, ATPSCKMT, AVPR1B, AVPR2C, BMP10, BMP4, BMP7, BMPR2, C1QTNF1, CACNA1C, CACNA1D, CACNA2D1, CACNB2, CALM1, CAMK2G, CARTPT, CASQ2, CAV1,
CAV3, CBLN1, CHRM2, CHRM3, CHRNB4, CLIC2, CORIN, COX16, CRHBP, CRHR1, CRY2, CST7, CTNNA3, CTTN, CUX2, CYP19A1, DLG1, DOCK4, DOCK5, DRD2, DSG2, DSP, EDN1, EDN2, EDN3,
EDNRB, EHD3, EMP2, ENPP7, FGB, FGF10, FGF12, FGF13, FGG, FKBP1A, FMR1, FSHR, FTO, GAL, GATA5, GCH1, GDF9, GHRL, GHSR, GJA1, GJA5, GJC3, GLRA1, GNRH1, GPD1L,
GPER1, GPR171, GRK2, GRM1, GSTO2, HAND2, HCN4, HCRT, HIP1R, HRH1, HRH2, HTR1A, IGF1, IGFBP5, INHA, INHBA, INHBB, INPP5K, ITGA4, ITGA9, ITGB1, JUP, KBTBD13, KCNE1, KCNE2,
KCNE3, KCNE4, KCNE5, KCNH2, KCNH6, KCNJ2, KCNJ5, KCNK9, KCNQ1, LEP, LMCD1, LOC101748577, LOC121110414, LOC395944, LPCAT3, LRRK2, MEF2A, MGLL, MTG1, MTG2, MTPN, MYBPC3, MYH7, MYL2, MYL3,
MYL4, MYLK, MYLK2, MYOCD, MYOG, NALCN, NEUROD1, NKX2-5, NKX3-1, NMU, NOS1, NOS3, NOTCH1, NPVF, NPY2R, NR1H3, NR3C1, OPRK1, OXTR, P2RX4, PDE9A, PHOX2B, PKP2, PLN, PRL,
PTPRO, RBP, RELN, RNF10, RNF207, RNLS, RYR2, SCN4A, SCN4B, SCN5A, SLC1A1, SLC22A5, SNTA1, SPP1, SPX, SRC, SRF, STC1, STK39, STX1A, SVEP1, TBXA2R, TGFB1, TGFB2, TMEM161B,
TMEM65, TMEM8C, TNFRSF1B, TNFRSF21, TNNI3K, TNNT2, TNNT3, TRPC3, TSHZ3, UNC80, ZC3H12A

Identifier: GO:0044057
Parent terms: is a regulation of multicellular organismal process
Regulates: regulates system process
Child terms with annotated genes: regulation of nervous system process (32); regulation of digestive system process (15); regulation of endocrine process (26); regulation of excretion (4); regulation of respiratory system process (5); regulation of muscle system process (83); regulation of renal system process (7); regulation of blood circulation (101)
